# cholelithiasis

Organism: Homo sapiens
Source: Harmonizome dataset DISEASES Text-mining Gene-Disease Association Evidence Scores
Set type: disease
Association: gene-disease associations from automated text-mining of biomedical literature
Measurement: association by text-mining

Presence or formation of GALLSTONES in the BILIARY TRACT, usually in the gallbladder (CHOLECYSTOLITHIASIS) or the common bile duct (CHOLEDOCHOLITHIASIS). (Experimental Factor Ontology, EFO_0004799)

Genes (145):
ABCB4 CCK SST ALPG ALPP ALPL UGT1A1 ABCB11 CYP7A1 UGT2B4 ABCG8 UGT1A6 ABCG5 SLC10A2 GUSB ELOVL6 GGT1 NR1H4 GLYCAM1 MARS2 SIK3 HSF4 CCKAR VMAC SLC51B
GAST ATP8B1 GOT2 GOT1 IGF1 S100A9 PLEK2 F2 CEACAM1 NCR3 MLN PPY LPA PDPN UGT1A3 H1-3 ALB INS LPCAT3 UGT1A10 UGT1A8 UGT1A5 SCN2A CYP27A1 SLCO1A2
FGF19 GGT2P FECH NR0B2 F3 ABCC2 CP APOB FBL HBB HMGCR CRP REG4 IDH3G FABP6 SERPINC1 IDH3A FBLL1 SQLE HP SLC51A HPR IDH3B CELA1 APOA2
HBD TUBGCP4 CELA3B ASMT LACTB APOE SCTR MEMO1 HAL MTTP UGT1A4 ACTA1 DMRTA1 UST UGT1A7 MUC3A PKLR UGT1A9 POMP CD79A MYBPC1 AANAT TTR APEX1 DKKL1
HDGF SLC22A6 NDUFS4 CTRC SLC35A2 FTL FTH1 MUC2 VIP ACAP3 MLC1 NPC1L1 DLD PKM UBIAD1 SPINK1 PGRMC1 CSN1S1 LEP NR5A2 CD274 FLAD1 HEXD SLC22A8 HBA1
ASAH1 ABCB1 ROBO1 DUT GPT VIPR1 GCG CFTR CYS1 HBA2 CACNA1F CHD1L HAX1 CPE LSS CEACAM6 MPIG6B EPCAM SULT1E1 PTH
